Compound: Imatinib and nilotinib derivative 1
Species: Homo sapiens
Database: Probes & Drugs

Targets (6):
- ABL1 (ABL proto-oncogene 1, non-receptor tyrosine kinase): biochemical pActivity 7.0
- BCR (BCR activator of RhoGEF and GTPase): biochemical pActivity 7.0; cellular pActivity 7.0
- PDGFRA (platelet derived growth factor receptor alpha): biochemical pActivity 6.7
- PDGFRB (platelet derived growth factor receptor beta): biochemical pActivity 6.7
- SRC (SRC proto-oncogene, non-receptor tyrosine kinase): biochemical pActivity 5.11
- SYK (spleen associated tyrosine kinase): biochemical pActivity 6.8
